# snoRNP binding

Organism: Rattus norvegicus
Source: Gene Ontology annotations
Aspect: molecular function
Evidence codes: IDA direct assay

Binding to a small nucleolar ribonucleoprotein particle.

Genes annotated directly (1):
- Prmt1 (protein arginine methyltransferase 1): enables, IDA PMID:12523648

Further genes annotated to more specific terms (2):
Nolc1 Nopchap1

Identifier: GO:0030519
Parent terms: is a ribonucleoprotein complex binding
Child terms with annotated genes: box C/D methylation guide snoRNP complex binding (2); box H/ACA snoRNP complex binding (1)
